# immunodeficiency with hyper IgM type 3

Organism: Homo sapiens
Source: Rat Genome Database disease ontology annotations
Evidence codes: IAGP association of genotype and phenotype

A hyper IgM syndrome that has material basis in mutation in the TNFRSF5 gene, resulting in type 3 hyper-IgM immunodeficiency that is characterized by an inability of B cells to undergo isotype switching, an inability to mount an antibody-specific immune response, and a lack of germinal center formation.

Genes annotated directly (1):
- CD40 (CD40 molecule): IAGP from ClinVar; IAGP from OMIM; IAGP from ClinVar PMID:12593727; 2 more

Identifier: DOID:0060023
Synonyms: CD40 deficiency; CD40-RELATED CONDITION; HIGM3; HIGM3 syndrome; Hyper IgM Immunodeficiency Syndrome Type 3; hyper IgM syndrome 3
Parent terms: is a autosomal recessive disease; is a hyper IgM syndrome; is a combined T cell and B cell immunodeficiency
